Organism: Homo sapiens
Source: Harmonizome dataset Pathway Commons Protein-Protein Interactions
Set type: interacting protein
Association: protein-protein associations from low-throughput or high-throughput protein-protein interaction data
Measurement: association by data aggregation

Genes (10):
SEMA4F, VEGFA, FLT1, SEMA3B, TGFBR2, RYK, SEMA3F, NRP1, SEMA3C, PGF

Set: NRP2
neuropilin 2. This gene encodes a member of the neuropilin family of receptor proteins. The encoded transmembrane protein binds to SEMA3C protein {sema domain, immunoglobulin domain (Ig), short basic domain, secreted, (semaphorin) 3C} and SEMA3F protein {sema domain, immunoglobulin domain (Ig), short basic domain, secreted, (semaphorin) 3F}, and interacts with vascular endothelial growth factor (VEGF). This protein may play a role in cardiovascular development, axon guidance, and tumorigenesis. Multiple transcript variants encoding distinct isoforms have been identified for this gene. [provided by RefSeq, Jul 2008] (NCBI Entrez Gene Database, 8828)
Link: http://www.ncbi.nlm.nih.gov/gene/8828
